Pyr3
Homo sapiens, Probes & Drugs

Targets (5):
- ORAI1 (ORAI calcium release-activated calcium modulator 1): cellular pActivity 6.27
- STIM1 (stromal interaction molecule 1): cellular pActivity 6.27
- STIM2 (stromal interaction molecule 2): cellular pActivity 5.54
- TRPC1 (transient receptor potential cation channel subfamily C member 1): cellular pActivity 6.3
- TRPC3 (transient receptor potential cation channel subfamily C member 3): blocker; biochemical pActivity 6.15; cellular pActivity 6.28
